# TG(18:0/20:1(11Z)/20:4(8Z,11Z,14Z,17Z))

Organism: Homo sapiens
Source: Harmonizome dataset HMDB Metabolites of Enzymes
Set type: metabolite
Association: protein-metabolite associations by manual literature curation
Measurement: association by literature curation

Genes (34):
LIPA, MGLL, PNLIP, DGAT1, CEL, LIPF, APOA5, LIPE, SLC27A1, APOE, PNLIPRP2, DGAT2, MTTP, PNLIPRP1, APOA1, LPL, MOGAT3, CPT1A, P4HB, PNPLA4, APOA4, LIPG, CES1, CPT1B, MOGAT2,
CPT2, CD36, LIPC, CETP, PNPLA3, APOB, PLB1, MOGAT1, APOC3

Link: http://www.hmdb.ca/metabolites/HMDB44987
